Organism: Homo sapiens
Source: miEAA, NPInter mature

microRNAs (73):
hsa-miR-5688, hsa-miR-3120-3p, hsa-miR-324-3p, hsa-miR-130a-3p, hsa-miR-152-3p, hsa-miR-1298-5p, hsa-miR-548a-5p, hsa-miR-330-3p, hsa-miR-216b-5p, hsa-miR-132-3p, hsa-miR-4295, hsa-miR-1283, hsa-miR-181c-3p, hsa-miR-607, hsa-miR-1271-5p, hsa-miR-301a-3p, hsa-miR-15b-5p, hsa-miR-590-3p, hsa-miR-7-1-3p, hsa-miR-548b-3p, hsa-miR-130b-3p, hsa-miR-186-3p, hsa-miR-512-3p, hsa-miR-301b-3p, hsa-miR-548h-5p,
hsa-miR-668-3p, hsa-miR-548k, hsa-miR-3167, hsa-miR-300, hsa-miR-18a-3p, hsa-miR-615-3p, hsa-miR-495-3p, hsa-miR-548w, hsa-miR-484, hsa-miR-548d-3p, hsa-miR-33b-3p, hsa-miR-3065-3p, hsa-miR-454-3p, hsa-miR-335-3p, hsa-miR-548i, hsa-miR-2355-5p, hsa-miR-216a-3p, hsa-miR-96-3p, hsa-miR-4735-5p, hsa-miR-140-3p, hsa-miR-7-2-3p, hsa-miR-4264, hsa-miR-331-3p, hsa-miR-3155a, hsa-miR-33a-3p,
hsa-miR-876-5p, hsa-miR-548c-3p, hsa-miR-93-3p, hsa-miR-548l, hsa-miR-193b-3p, hsa-miR-361-3p, hsa-miR-548j-5p, hsa-miR-1227-3p, hsa-miR-4272, hsa-miR-381-3p, hsa-miR-3666, hsa-miR-10a-3p, hsa-miR-933, hsa-miR-136-3p, hsa-miR-183-3p, hsa-miR-105-3p, hsa-miR-3130-3p, hsa-miR-212-3p, hsa-miR-891b, hsa-miR-548t-5p, hsa-miR-559, hsa-miR-302a-3p, hsa-miR-548n

microRNA set: HNRNPM
